Organism: Homo sapiens
Source: MSigDB 2026.2.Hs, GO biological process

Members (9):
- AGER (advanced glycosylation end-product specific receptor)
- APP (amyloid beta precursor protein)
- CBLN2 (cerebellin 2 precursor)
- ITGB1 (integrin subunit beta 1)
- NSG1 (neuronal vesicle trafficking associated 1)
- PRKN (parkin RBR E3 ubiquitin protein ligase)
- RIMS2 (regulating synaptic membrane exocytosis 2)
- SLC12A2 (solute carrier family 12 member 2)
- STX1B (syntaxin 1B)

Gene set: GOBP_SPONTANEOUS_SYNAPTIC_TRANSMISSION
spontaneous synaptic transmission
Exact source: GO:0098814
